Organism: Homo sapiens
Source: Gene Ontology annotations
Aspect: biological process
Evidence codes: IDA direct assay

Genes annotated directly (1):
- MGST1 (microsomal glutathione S-transferase 1): involved in, IDA PMID:20727966

GO term: cellular response to lipid hydroperoxide
Any process that results in a change in state or activity of a cell (in terms of movement, secretion, enzyme production, gene expression, etc.) as a result of a lipid hydroperoxide stimulus. Lipid hydroperoxide is the highly reactive primary oxygenated products of polyunsaturated fatty acids.
Identifier: GO:0071449
Synonyms: cellular response to LHPO
Parent terms: is a response to lipid hydroperoxide; is a cellular response to lipid; is a cellular response to hydroperoxide
